Organism: Gallus gallus
Source: Gene Ontology annotations
Aspect: biological process
Evidence codes: ISS sequence or structural similarity

Genes annotated directly (2):
- AGTPBP1 (ATP/GTP binding protein 1): involved in, ISS
- STAT3 (signal transducer and activator of transcription 3): involved in, ISS

Further genes annotated to more specific terms (11):
CRB2 DSCAM DSCAML1 DZANK1 PROM1 RORB SAMD7 SDK2 TH THY1 WNT2B

GO term: eye photoreceptor cell differentiation
The process in which a relatively unspecialized cell acquires the specialized features of a photoreceptor cell, as found in the eye, the primary visual organ of most organisms.
Identifier: GO:0001754
Parent terms: is a photoreceptor cell differentiation; part of eye morphogenesis
Child terms with annotated genes: eye photoreceptor cell development (6); camera-type eye photoreceptor cell differentiation (9)
